# Pcd12 neuroblast

Organism: Drosophila melanogaster
Source: Alliance of Genome Resources curated wild-type expression

Neuroblast 12 of the dorsal central protocerebrum.

Genes expressed here (2):
- so (sine oculis): (embryonic stage 12, in situ reporter) PMID:18089014; (embryonic stage 11, in situ reporter) PMID:18089014
- tll (tailless): (embryonic stage 10, in situ reporter) PMID:12835380; (embryonic stage 11, in situ reporter) PMID:12835380

Identifier: FBbt:00005989
Parent terms: is a dorsal central protocerebral neuroblast
